negative regulation of lipid localization
Homo sapiens, Harmonizome dataset GO Biological Process Annotations 2025

Link: http://amigo.geneontology.org/amigo/term/GO:1905953
Set type: biological process
Association: gene-biological process associations from curated gene annotations
Measurement: association by literature curation

Genes (11):
CLSTN3, CSRP1, IL6, ITGAV, ITGB3, NFKBIA, NR1H2, NR1H3, PPARG, PTPN2, TNF
